Organism: Saccharomyces cerevisiae
Source: TFLink, small-scale evidence

Targets (1):
- FLO11 (Flo11p): fluorescence microscopy [Yeastract]; PMID 24732795, 24170807

Transcription factor: MSA1 (Msa1p)
